Organism: Homo sapiens
Source: miEAA, miRTarBase mature

microRNAs (91):
hsa-let-7b-5p, hsa-miR-1203, hsa-miR-1226-5p, hsa-miR-1237-5p, hsa-miR-125b-5p, hsa-miR-1273h-5p, hsa-miR-1289, hsa-miR-129-5p, hsa-miR-143-3p, hsa-miR-149-3p, hsa-miR-149-5p, hsa-miR-2278, hsa-miR-2392, hsa-miR-3064-5p, hsa-miR-30b-3p, hsa-miR-3119, hsa-miR-3126-5p, hsa-miR-3140-3p, hsa-miR-3145-3p, hsa-miR-3158-3p, hsa-miR-3180-5p, hsa-miR-3192-5p, hsa-miR-3198, hsa-miR-3199, hsa-miR-331-3p,
hsa-miR-33a-5p, hsa-miR-33b-5p, hsa-miR-365a-5p, hsa-miR-365b-5p, hsa-miR-3680-3p, hsa-miR-3689a-3p, hsa-miR-3689b-3p, hsa-miR-3689c, hsa-miR-4274, hsa-miR-4294, hsa-miR-4309, hsa-miR-4438, hsa-miR-4488, hsa-miR-450b-5p, hsa-miR-4510, hsa-miR-4534, hsa-miR-455-3p, hsa-miR-4668-5p, hsa-miR-4697-5p, hsa-miR-4708-5p, hsa-miR-4722-3p, hsa-miR-4728-5p, hsa-miR-4770, hsa-miR-4794, hsa-miR-483-3p,
hsa-miR-5006-5p, hsa-miR-507, hsa-miR-520a-5p, hsa-miR-525-5p, hsa-miR-557, hsa-miR-5584-5p, hsa-miR-6088, hsa-miR-6124, hsa-miR-6127, hsa-miR-6129, hsa-miR-6130, hsa-miR-6133, hsa-miR-6501-3p, hsa-miR-6504-3p, hsa-miR-6504-5p, hsa-miR-6514-5p, hsa-miR-664a-5p, hsa-miR-6721-5p, hsa-miR-6727-3p, hsa-miR-6734-5p, hsa-miR-6747-3p, hsa-miR-6779-5p, hsa-miR-6780a-5p, hsa-miR-6785-5p, hsa-miR-6799-5p,
hsa-miR-6807-5p, hsa-miR-6822-3p, hsa-miR-6828-5p, hsa-miR-6834-5p, hsa-miR-6846-5p, hsa-miR-6848-5p, hsa-miR-6875-5p, hsa-miR-6883-5p, hsa-miR-7106-5p, hsa-miR-7151-3p, hsa-miR-760, hsa-miR-8052, hsa-miR-8055, hsa-miR-8057, hsa-miR-8082, hsa-miR-941

microRNA set: RRP7A
